# planar cell polarity pathway involved in outflow tract morphogenesis (GO:0061347)

Organism: Mus musculus
Source: miEAA, GO Annotations indirect mature

microRNAs (7):
- mmu-miR-495-3p
- mmu-miR-183-5p
- mmu-miR-30e-5p
- mmu-miR-26a-5p
- mmu-miR-1192
- mmu-miR-146a-5p
- mmu-miR-19a-3p
